# Autoimmune hepatitis

Organism: Homo sapiens
Source: Enrichr library Rare Diseases AutoRIF Gene Lists
Set type: genes associated with a disease
Resource: https://amp.pharm.mssm.edu/geneshot/

Genes (110):
GSTT1, CD34, IL21, GPI, CXCL10, CYP2D6, CD14, BOLL, REN, STAT1, CD81, CIC, CD27, HLA-DRB3, BAX, ALB, SP100, ABO, C3, CD1D, GRP, CYP2A6, TPO, CD4, CRP,
PTH, ACR, NUCLEOLIN, HLA-A, PDCD1, KY, PML, MOG, CXCR3, CD5, FOXP3, APC, STAT3, C4A, ICAM1, F2, CXCL9, PDC, POMC, APCS, BCR, TPMT, TGFB1, FH, HMGB1,
AFP, CYP1A2, CD69, IL18, BAD, IL10, CD2, CD40, CD86, SSB, TLR4, FASLG, IL17C, AIRE, MTOR, IDE, CD68, MPO, RELA, DR1, HLA-DRB1, ITCH, CD19, STAT4, CYP3A4,
HP, GAL, RO60, GPT, HAVCR1, TNF, CYP2E1, HLA-B, CASP3, CYP3A5, CD80, HLA-DQB1, HAVCR2, PTPN22, NODAL, CD38, HCCS, FTCD, KIT, TG, CTLA4, F3, CCR5, PAH, GAN,
CYP2C9, AGA, CD28, CD274, LGALS9, AIP, SLA, MARCO, FAS, CCL2
